PMC10552500__F3
Homo sapiens, Harmonizome dataset PFOCR Pathway Figure Associations 2024

Nutraceutical-mediated signaling pathways underlying some neuroprotective processes (Pathway Figure Optical Character Recognition, )

Study: PMC10552500
Link: https://pfocr.wikipathways.org/figures/PMC10552500__F3.html
Set type: pathway
Association: protein-pathway associations extracted from figures in published literature
Measurement: association by literature curation

Genes (7):
ADAM10, APP, BACE1, BAX, BDNF, MT-CO2, NGF
